Organism: Mus musculus
Source: Mouse Genome Informatics, Mammalian Phenotype annotations of single-gene genotypes

Genes whose perturbation gives this phenotype (23):
- Alas2 (aminolevulinic acid synthase 2, erythroid): Alas2<tm1Mym>/Y PMID:10562540
- Atr (ataxia telangiectasia and Rad3 related): Atr<tm1Ofc>/Atr<tm1Ofc> PMID:19620979
- Erg (ETS transcription factor): Erg<tm1.1Path>/Erg<tm1.1Path> PMID:25062690
- Faap20 (Fanconi anemia core complex associated protein 20): Faap20<tm1(KOMP)Mbp>/Faap20<tm1(KOMP)Mbp> PMID:25917546
- Ifng (interferon gamma): Ifng<tm1.1Hayg>/Ifng<tm1.1Hayg> PMID:25342713
- Il18bp (interleukin 18 binding protein): Il18bp<tm1.1(KOMP)Vlcg>/Il18bp<tm1.1(KOMP)Vlcg> PMID:29295842
- Inha (inhibin alpha): Inha<tm1Bay>/Inha<tm1Bay> PMID:8090730
- Nudt15 (nudix hydrolase 15): Nudt15<em1Maska>/Nudt15<em1Maska> PMID:31645647; Nudt15<em1Maska>/Nudt15<+> PMID:31645647
- Prf1 (perforin 1 (pore forming protein)): Prf1<tm1Sdz>/Prf1<tm1Sdz> PMID:15069016
- Prkdc (protein kinase, DNA activated, catalytic polypeptide): Prkdc<tm1.1Bpcc>/Prkdc<tm1.1Bpcc> PMID:21482716
- Rab27a (RAB27A, member RAS oncogene family): Rab27a<ash>/Rab27a<ash> PMID:23160464
- Rad50 (RAD50 double strand break repair protein): Rad50<tm2Jpt>/Rad50<tm2Jpt> PMID:16357220
- Rpl27a (ribosomal protein L27A): Rpl27a<Sfa>/Rpl27a<+> PMID:21674502
- Rpl5 (ribosomal protein L5): Rpl5<Skax23-Jus>/Rpl5<+> PMID:34464976
- Rps12 (ribosomal protein S12): Rps12<em1.1Nbakr>/Rps12<+> PMID:37272618
- Sipa1 (signal-induced proliferation associated gene 1): Sipa1<tm1Nm>/Sipa1<tm1Nm> PMID:12892713
- Ssbp2 (single-stranded DNA binding protein 2): Ssbp2<tm1Lana>/Ssbp2<tm1Lana> PMID:20348955
- Stx11 (syntaxin 11): Stx11<tm1.2Ics>/Stx11<tm1.2Ics> PMID:23160464
- Tinf2 (Terf1 (TRF1)-interacting nuclear factor 2): Tinf2<tm2.2Tdl>/Tinf2<+> PMID:24449270
- Trp53 (transformation related protein 53): Trp53<tm1.1Tldo>/Trp53<tm1.1Tldo> PMID:23770245
- Vegfa (vascular endothelial growth factor A): Vegfa<tm2.1Nagy>/Vegfa<tm2.1Nagy> PMID:11934854
- Zfp36l2 (zinc finger protein 36, C3H type-like 2): Zfp36l2<tm2Pjb>/Zfp36l2<tm2Pjb> PMID:19633199
- Zfp574 (zinc finger protein 574): Zfp574<em1Btlr>/Zfp574<em1Btlr> PMID:39047044

Phenotype: pancytopenia
reduction in the number of erythrocytes, all types of white blood cells, and platelets in the circulating blood
Identifier: MP:0005152
Parent terms: is a decreased hematopoietic cell number
